response to morphine
Homo sapiens, miEAA, miRPathDB GO Biological process mature

microRNAs (3):
hsa-miR-133b, hsa-miR-146a-5p, hsa-miR-96-5p
